Kinase maturation complex 1
Homo sapiens, Harmonizome dataset CORUM Protein Complexes

Link: http://mips.helmholtz-muenchen.de/genre/proj/corum/complexdetails.html?id=5199
Set type: protein complex
Association: protein-protein complex associations from curated complexes
Measurement: association by literature curation

Genes (16):
- YWHAZ (tyrosine 3-monooxygenase/tryptophan 5-monooxygenase activation protein zeta)
- YWHAB (tyrosine 3-monooxygenase/tryptophan 5-monooxygenase activation protein beta)
- PDRG1 (p53 and DNA damage regulated 1)
- YWHAH (tyrosine 3-monooxygenase/tryptophan 5-monooxygenase activation protein eta)
- MAP3K3 (mitogen-activated protein kinase kinase kinase 3)
- YWHAE (tyrosine 3-monooxygenase/tryptophan 5-monooxygenase activation protein epsilon)
- CDC37 (cell division cycle 37, HSP90 cochaperone)
- HSPA4 (heat shock protein family A (Hsp70) member 4)
- PFDN2 (prefoldin subunit 2)
- HSP90AA1 (heat shock protein 90 alpha family class A member 1)
- YWHAG (tyrosine 3-monooxygenase/tryptophan 5-monooxygenase activation protein gamma)
- HSP90AB1 (heat shock protein 90 alpha family class B member 1)
- TRAF7 (TNF receptor associated factor 7)
- YWHAQ (tyrosine 3-monooxygenase/tryptophan 5-monooxygenase activation protein theta)
- MARK2 (microtubule affinity regulating kinase 2)
- MAP2K5 (mitogen-activated protein kinase kinase 5)
